Organism: Homo sapiens
Source: miEAA, miRPathDB Reactome mature

microRNAs (129):
hsa-miR-101-3p, hsa-miR-101-5p, hsa-miR-105-5p, hsa-miR-106a-5p, hsa-miR-106b-5p, hsa-miR-125a-5p, hsa-miR-126-3p, hsa-miR-1268a, hsa-miR-1276, hsa-miR-130a-3p, hsa-miR-130b-3p, hsa-miR-132-3p, hsa-miR-135a-5p, hsa-miR-138-5p, hsa-miR-139-5p, hsa-miR-143-3p, hsa-miR-145-5p, hsa-miR-146a-5p, hsa-miR-146b-5p, hsa-miR-148a-3p, hsa-miR-152-3p, hsa-miR-155-3p, hsa-miR-155-5p, hsa-miR-15a-5p, hsa-miR-15b-5p,
hsa-miR-16-5p, hsa-miR-17-5p, hsa-miR-181a-5p, hsa-miR-181b-5p, hsa-miR-182-5p, hsa-miR-184, hsa-miR-185-5p, hsa-miR-186-5p, hsa-miR-193a-5p, hsa-miR-194-5p, hsa-miR-195-5p, hsa-miR-19a-3p, hsa-miR-19b-3p, hsa-miR-200a-3p, hsa-miR-200b-3p, hsa-miR-200c-3p, hsa-miR-200c-5p, hsa-miR-203a-3p, hsa-miR-203a-5p, hsa-miR-205-5p, hsa-miR-20a-5p, hsa-miR-20b-5p, hsa-miR-21-5p, hsa-miR-212-3p, hsa-miR-218-1-3p,
hsa-miR-22-3p, hsa-miR-221-3p, hsa-miR-222-3p, hsa-miR-224-5p, hsa-miR-23b-3p, hsa-miR-26a-5p, hsa-miR-29a-3p, hsa-miR-29b-3p, hsa-miR-29c-3p, hsa-miR-301a-3p, hsa-miR-301b-3p, hsa-miR-302b-3p, hsa-miR-30a-5p, hsa-miR-30b-5p, hsa-miR-30c-5p, hsa-miR-30d-5p, hsa-miR-30e-5p, hsa-miR-31-3p, hsa-miR-323a-3p, hsa-miR-324-5p, hsa-miR-331-3p, hsa-miR-346, hsa-miR-34a-5p, hsa-miR-34c-3p, hsa-miR-3654,
hsa-miR-365a-3p, hsa-miR-3666, hsa-miR-376c-3p, hsa-miR-378a-3p, hsa-miR-382-3p, hsa-miR-3977, hsa-miR-423-3p, hsa-miR-429, hsa-miR-4295, hsa-miR-433-3p, hsa-miR-4504, hsa-miR-4527, hsa-miR-454-3p, hsa-miR-4643, hsa-miR-4659a-3p, hsa-miR-4659b-3p, hsa-miR-483-3p, hsa-miR-494-3p, hsa-miR-503-5p, hsa-miR-505-5p, hsa-miR-518d-5p, hsa-miR-518e-5p, hsa-miR-518f-5p, hsa-miR-519a-5p, hsa-miR-519b-5p,
hsa-miR-519c-5p, hsa-miR-519d-3p, hsa-miR-520c-5p, hsa-miR-523-5p, hsa-miR-550a-3p, hsa-miR-574-3p, hsa-miR-576-5p, hsa-miR-582-5p, hsa-miR-583, hsa-miR-584-5p, hsa-miR-6069, hsa-miR-6074, hsa-miR-628-3p, hsa-miR-646, hsa-miR-6503-5p, hsa-miR-651-3p, hsa-miR-671-5p, hsa-miR-6730-5p, hsa-miR-6826-5p, hsa-miR-6828-3p, hsa-miR-708-5p, hsa-miR-7109-3p, hsa-miR-744-5p, hsa-miR-9-3p, hsa-miR-92a-1-5p,
hsa-miR-92a-3p, hsa-miR-93-5p, hsa-miR-96-5p, hsa-miR-99a-5p

microRNA set: Intracellular signaling by second messengers
